# PMC5351692 F1

Organism: Homo sapiens
Source: Enrichr library PFOCR Pathways 2023
Set type: genes read from a pathway figure of a published paper
Resource: https://pfocr.wikipathways.org/

Genes (11):
APC, BAD, EGF, GLI1, GLI2, GSK3A, MDM2, MTOR, PTEN, SHH, SMO

Study: PMC5351692
